histamine biosynthetic process
Macaca mulatta, Gene Ontology annotations

The chemical reactions and pathways resulting in the formation of histamine, a physiologically active amine, found in plant and animal tissue and released from mast cells as part of an allergic reaction in humans.

Identifier: GO:0001694
Synonyms: histamine anabolism; histamine biosynthesis; histamine formation; histamine synthesis
Parent terms: is a histamine metabolic process; is a biogenic amine biosynthetic process
Aspect: biological process
Evidence codes: IBA biological aspect of ancestor; IEA electronic annotation

Genes annotated directly (2):
- HDC (histidine decarboxylase): involved in, IBA; IEA
- PRG3 (proteoglycan 3, pro eosinophil major basic protein 2): involved in, IEA
